Organism: Gallus gallus
Source: Gene Ontology annotations
Aspect: biological process
Evidence codes: IBA biological aspect of ancestor; IEA electronic annotation

Genes annotated directly (1):
- MTOR (mechanistic target of rapamycin): involved in, IBA

Genes annotated directly: involved in, IEA (7):
- A0A8V1ALD4
- EGFR (epidermal growth factor receptor)
- LRRK2 (leucine rich repeat kinase 2)
- LZTS1 (leucine zipper tumor suppressor 1)
- PINK1 (PTEN induced putative kinase 1)
- QSOX1 (quiescin Q6 sulfhydryl oxidase 1)
- SMCR8 (Smith-Magenis syndrome chromosome region, candidate 8)

Further genes annotated to more specific terms (12):
- SEC22B (SEC22 homolog B, vesicle trafficking protein)
- HTRA2 (HtrA serine peptidase 2)
- VPS13C (vacuolar protein sorting 13 homolog C)
- LYPLA1 (lysophospholipase 1)
- SCFD1 (sec1 family domain containing 1)
- USP30 (ubiquitin specific peptidase 30)
- UBQLN4 (ubiquilin 4)
- FEZ1 (fasciculation and elongation protein zeta 1)
- PPTC7 (PTC7 protein phosphatase homolog)
- CLEC16A (C-type lectin domain family 16 member A)
- RUBCN (rubicon autophagy regulator)
- FEZ2 (fasciculation and elongation protein zeta 2)

GO term: negative regulation of macroautophagy
Any process that stops, prevents, or reduces the frequency, rate or extent of macroautophagy.
Identifier: GO:0016242
Synonyms: down regulation of macroautophagy; down-regulation of macroautophagy; downregulation of macroautophagy; negative regulation of starvation-induced autophagy
Parent terms: is a negative regulation of autophagy; is a regulation of macroautophagy
Regulates: negatively regulates macroautophagy
Child terms with annotated genes: negative regulation of autophagosome maturation (3); negative regulation of mitophagy (5); negative regulation of autophagosome assembly (7); negative regulation of aggrephagy (1)
